Organism: Homo sapiens
Source: Harmonizome dataset GO Biological Process Annotations 2023
Set type: biological process
Association: gene-biological process associations from curated gene annotations
Measurement: association by literature curation

Genes (1):
- PTCH1 (patched 1)

Set: neural plate development
The process whose specific outcome is the progression of the neural plate over time, from its formation to the mature structure. The neural plate is a flat, thickened layer of ectodermal cells. The underlying dorsal mesoderm signals the ectodermal cells above it to elongate into columnar neural plate cells. The neural plate subsequently develops into the neural tube, which gives rise to the central nervous system. (Gene Ontology, GO_0001840)
Link: http://amigo.geneontology.org/amigo/term/GO_0001840
